Feline sarcoma virus (STRAIN MCDONOUGH): curated Gene Ontology annotations
Source: UniProt-GOA
Evidence codes: ISS sequence or structural similarity

host cell plasma membrane (cellular component, GO:0020002)
- P0DOH2 (Glyco-Gag protein): located in, ISS
